# transforming growth factor beta receptor activity

Organism: Mus musculus
Source: Gene Ontology annotations
Aspect: molecular function
Evidence codes: IBA biological aspect of ancestor; IDA direct assay; IEA electronic annotation; IGI genetic interaction; IMP mutant phenotype; ISO sequence orthology; TAS traceable author statement

Combining with a transforming growth factor beta (TGFbeta) and transmitting the signal from one side of the membrane to the other to initiate a change in cell activity by catalysis of the reaction: ATP protein serine = ADP + protein serine phosphate, and ATP + protein threonine = ADP + protein threonine phosphate.

Genes annotated directly (8):
- Acvrl1 (activin A receptor, type II-like 1): enables, ISO; IEA
- Amhr2 (anti-Mullerian hormone type 2 receptor): enables, TAS PMID:8895659; IBA
- Bmpr1b (bone morphogenetic protein receptor, type 1B): enables, TAS PMID:10631181
- Bmpr2 (bone morphogenetic protein receptor type 2): enables, IBA
- Tgfbr1 (transforming growth factor, beta receptor I): contributes to, ISO | enables, IDA PMID:15820682; IGI with Tgfbr2 PMID:17878231; IDA (occurs in CD4-positive, alpha-beta T cell) PMID:25065622; IEA; 1 more
- Tgfbr2 (transforming growth factor, beta receptor II): enables, IGI with Tgfbr1 PMID:17878231; IBA; IEA; ISO
- Tgfbr3 (transforming growth factor, beta receptor III): enables, IDA PMID:17295310; IMP PMID:17823118; IDA PMID:9659379; IBA; 2 more
- Tgfbr3l (transforming growth factor, beta receptor III-like): enables, IBA

Further genes annotated to more specific terms (2):
Acvr1, Bmpr1a

Identifier: GO:0005024
Synonyms: TGF-beta receptor activity; TGFbeta receptor activity; TGFbeta-activated receptor activity; TGFbetaR; transforming growth factor beta-activated receptor activity
Parent terms: is a transmembrane receptor protein serine/threonine kinase activity
Child terms with annotated genes: transforming growth factor beta receptor activity, type I (5); transforming growth factor beta receptor activity, type II (2); transforming growth factor beta receptor activity, type III (1)
